Set: Impulsive character (finding)
Species: Homo sapiens
Database: Enrichr library DisGeNET
Set type: genes associated with a disease
Resource: https://www.disgenet.org

Genes (44):
- COMT (catechol-O-methyltransferase)
- PPM1G (protein phosphatase, Mg2+/Mn2+ dependent 1G)
- CHRM2 (cholinergic receptor muscarinic 2)
- CNR1 (cannabinoid receptor 1)
- LMO3 (LIM domain only 3)
- CHPT1 (choline phosphotransferase 1)
- BDNF (brain derived neurotrophic factor)
- DRD2 (dopamine receptor D2)
- XIAP (X-linked inhibitor of apoptosis)
- CSF2 (colony stimulating factor 2)
- CASP3 (caspase 3)
- DRD3 (dopamine receptor D3)
- HTR2B (5-hydroxytryptamine receptor 2B)
- SIRPB1 (signal regulatory protein beta 1)
- CDH13 (cadherin 13)
- F2R (coagulation factor II thrombin receptor)
- PRL (prolactin)
- WFS1 (wolframin ER transmembrane glycoprotein)
- MAOA (monoamine oxidase A)
- PRKCG (protein kinase C gamma)
- CIT (citron rho-interacting serine/threonine kinase)
- DRD4 (dopamine receptor D4)
- BAG3 (BAG cochaperone 3)
- DBH (dopamine beta-hydroxylase)
- LAMC2 (laminin subunit gamma 2)
- HTR2A (5-hydroxytryptamine receptor 2A)
- SLC6A2 (solute carrier family 6 member 2)
- TERC (telomerase RNA component)
- NOS1 (nitric oxide synthase 1)
- MAPT (microtubule associated protein tau)
- DHDDS (dehydrodolichyl diphosphate synthase subunit)
- TPH1 (tryptophan hydroxylase 1)
- HTR2C (5-hydroxytryptamine receptor 2C)
- SLC6A4 (solute carrier family 6 member 4)
- OPRM1 (opioid receptor mu 1)
- NPSR1 (neuropeptide S receptor 1)
- NANOS1 (nanos C2HC-type zinc finger 1)
- GABRA2 (gamma-aminobutyric acid type A receptor subunit alpha2)
- HTR1B (5-hydroxytryptamine receptor 1B)
- TPH2 (tryptophan hydroxylase 2)
- SLC6A3 (solute carrier family 6 member 3)
- IL1A (interleukin 1 alpha)
- DIRAS2 (DIRAS family GTPase 2)
- AMT (aminomethyltransferase)
